# mRNA transcription by RNA polymerase II

Organism: Homo sapiens
Source: Gene Ontology annotations
Aspect: biological process
Evidence codes: IBA biological aspect of ancestor; IDA direct assay; IEA electronic annotation; ISS sequence or structural similarity; NAS non-traceable author statement

The cellular synthesis of messenger RNA (mRNA) from a DNA template by RNA polymerase II, originating at an RNA polymerase II promoter.

Genes annotated directly (37):
- ATF4 (activating transcription factor 4): involved in, ISS; IEA
- C5AR1 (complement C5a receptor 1): involved in, IDA PMID:22496247
- CREB1 (cAMP responsive element binding protein 1): involved in, IDA PMID:25644539
- FOXE3 (forkhead box E3): involved in, IDA PMID:27218149
- MED1 (mediator complex subunit 1): involved in, ISS; IEA
- NCBP1 (nuclear cap binding protein subunit 1): involved in, IDA PMID:21326824; NAS PMID:26382858
- NCBP2 (nuclear cap binding protein subunit 2): involved in, IDA PMID:21326824
- NCBP3 (nuclear cap binding subunit 3): involved in, NAS PMID:26382858
- NCOA1 (nuclear receptor coactivator 1): involved in, IDA PMID:16373399
- NCOA2 (nuclear receptor coactivator 2): involved in, NAS PMID:9430642
- NR1H2 (nuclear receptor subfamily 1 group H member 2): involved in, NAS PMID:27011007
- NR1H3 (nuclear receptor subfamily 1 group H member 3): involved in, IDA PMID:7744246
- POLR2A (RNA polymerase II subunit A): involved in, IBA
- PPARG (peroxisome proliferator activated receptor gamma): involved in, IDA PMID:16373399
- RARA (retinoic acid receptor alpha): involved in, IDA PMID:1310351; NAS PMID:9430642
- RXRA (retinoid X receptor alpha): involved in, IDA PMID:1309942; IDA PMID:1310350; IDA PMID:1310351; IDA PMID:20171278; 4 more
- RXRB (retinoid X receptor beta): involved in, NAS PMID:27011007
- TAF1 (TATA-box binding protein associated factor 1): involved in, IDA PMID:17884155
- TAF10 (TATA-box binding protein associated factor 10): involved in, IDA PMID:17884155
- TAF11 (TATA-box binding protein associated factor 11): involved in, IDA PMID:17884155
- TAF12 (TATA-box binding protein associated factor 12): involved in, IDA PMID:17884155
- TAF13 (TATA-box binding protein associated factor 13): involved in, IDA PMID:17884155
- TAF2 (TATA-box binding protein associated factor 2): involved in, IDA PMID:17884155
- TAF3 (TATA-box binding protein associated factor 3): involved in, IDA PMID:17884155
- TAF4 (TATA-box binding protein associated factor 4): involved in, IDA PMID:17884155; IEA
- TAF4B (TATA-box binding protein associated factor 4b): involved in, IDA PMID:17884155; IEA
- TAF5 (TATA-box binding protein associated factor 5): involved in, IDA PMID:17884155
- TAF6 (TATA-box binding protein associated factor 6): involved in, IDA PMID:17884155
- TAF7 (TATA-box binding protein associated factor 7): involved in, IDA PMID:17884155
- TAF8 (TATA-box binding protein associated factor 8): involved in, IDA PMID:17884155
- TAF9 (TATA-box binding protein associated factor 9): involved in, IDA PMID:17884155
- TBP (TATA-box binding protein): involved in, IDA PMID:17884155
- TFCP2 (transcription factor CP2): involved in, IDA PMID:11003662
- THRA (thyroid hormone receptor alpha): involved in, IDA PMID:1310350; IEA
- THRB (thyroid hormone receptor beta): involved in, IDA PMID:26289479; IEA
- VDR (vitamin D receptor): involved in, IDA PMID:20171278
- ZBTB1 (zinc finger and BTB domain containing 1): involved in, IDA PMID:21706167

Genes annotated directly: involved in, IEA (7):
- ANXA2 (annexin A2)
- ATF2 (activating transcription factor 2)
- FLNA (filamin A)
- HLTF (helicase like transcription factor)
- NFKBIZ (NFKB inhibitor zeta)
- S100A10 (S100 calcium binding protein A10)
- ZIC3 (Zic family zinc finger 3)

Complexes and other annotated entities (13):
- General transcription factor complex TFIID, TAF4B variant: involved in, IDA PMID:17884155
- RXRbeta-LXRbeta nuclear hormone receptor complex: involved in, NAS PMID:27011007
- General transcription factor complex TFIID: involved in, IDA PMID:17884155
- Nuclear cap-binding complex: involved in, IDA PMID:21326824
- Alternative nuclear cap-binding complex: involved in, NAS PMID:26382858
- RXRalpha-VDR nuclear hormone receptor complex: involved in, IDA PMID:20171278
- RXRalpha-RARalpha retinoic acid receptor complex: involved in, IDA PMID:1310351
- RXRalpha-RXRalpha retinoic acid receptor complex: involved in, IDA PMID:1309942
- RXRalpha-TRalpha nuclear hormone receptor complex: involved in, IDA PMID:1310350
- PPARgamma-NCOA1 activated nuclear receptor complex: involved in, IDA PMID:16373399
- RXRalpha-TRbeta nuclear hormone receptor complex: involved in, IDA PMID:26289479
- RXRalpha-LXRalpha nuclear hormone receptor complex: involved in, IDA PMID:7744246
- RXRalpha-RARalpha-NCOA2 retinoic acid receptor complex: involved in, NAS PMID:9430642

Identifier: GO:0042789
Synonyms: mRNA transcription from Pol II promoter; mRNA transcription from RNA polymerase II promoter
Parent terms: is a transcription by RNA polymerase II; is a mRNA transcription
